gonad germinal epithelium
Mus musculus, Alliance of Genome Resources curated wild-type expression

Identifier: EMAPA:35382
Parent terms: is a reproductive system epithelium; part of gonad
Aspect: anatomical structure

Genes expressed here (3):
- Nedd9 (neural precursor cell expressed, developmentally down-regulated gene 9): (TS20, immunohistochemistry) PMID:18282814; (TS20, RNA in situ) PMID:18282814
- Nr4a2 (nuclear receptor subfamily 4, group A, member 2): (TS20, immunohistochemistry) PMID:18282814
- Nr5a1 (nuclear receptor subfamily 5, group A, member 1): (TS20, immunohistochemistry) PMID:10654601
